Organism: Mus musculus
Source: miEAA, GO Annotations indirect mature

microRNAs (1):
mmu-miR-7b-5p

microRNA set: lobar bronchus development (GO:0060482)
